Organism: Macaca mulatta
Source: Gene Ontology annotations
Aspect: molecular function
Evidence codes: IEA electronic annotation

Genes annotated directly: enables, IEA (6):
CLN3, TREM2, TPP1, CLN6, PPT1, MANF

GO term: sulfatide binding
Binding to sulfatide, also known as 3-O-sulfogalactosylceramide, SM4, or sulfated galactocerebroside. Sulfatide is a class of sulfoglycolipid, which are glycolipids that contain a sulfate group.
Identifier: GO:0120146
Synonyms: 3-O-sulfogalactosylceramide binding; SM4 binding; sulfated galactocerebroside binding
Parent terms: is a glycolipid binding
